canonical inflammasome complex
Xenopus tropicalis, Gene Ontology annotations

A cytosolic protein complex that is capable of activating caspase-1.

Identifier: GO:0061702
Parent terms: is a protein-containing complex; part of cytosol
Child terms with annotated genes: IPAF inflammasome complex (3); NLRP3 inflammasome complex (8); AIM2 inflammasome complex (1)
Aspect: cellular component
Evidence codes: IEA electronic annotation

Genes annotated directly: part of, IEA (8):
LOC108644487, nlrp4, LOC100491706, nlrp3l, LOC101732196, pycard, dhx33, LOC100487218

Further genes annotated to more specific terms (7):
- LOC116407632 (NACHT, LRR and PYD domains-containing protein 1b allele 2-like)
- nlrp1 (NLR family, pyrin domain containing 1)
- LOC108648783
- casp1 (caspase 1)
- naip (NLR family apoptosis inhibitory protein)
- LOC116406436
- LOC116407562 (NACHT, LRR and PYD domains-containing protein 1b allele 3-like)
